Sarcoma_Missiaglia10_28genes
Homo sapiens, GeneSigDB

Supplementary Table 6: Probesets whose expression positively correlates with miR-206 level within all RMS tumors 

Tissue: Sarcoma
Study organism: Human
Platform: affy_U133Plus2
Source paper: PMID 20502458, TableS6f1

Genes (22):
- ATP2A2 (ATPase sarcoplasmic/endoplasmic reticulum Ca2+ transporting 2)
- RBM24 (RNA binding motif protein 24)
- KLHL41 (kelch like family member 41)
- CHRNA1 (cholinergic receptor nicotinic alpha 1 subunit)
- TPM2 (tropomyosin 2)
- MYH3 (myosin heavy chain 3)
- ACTC1 (actin alpha cardiac muscle 1)
- TNNI2 (troponin I2, fast skeletal type)
- PALM2AKAP2 (PALM2 and AKAP2 fusion)
- PDLIM7 (PDZ and LIM domain 7)
- NEB (nebulin)
- TNNI1 (troponin I1, slow skeletal type)
- HS6ST2 (heparan sulfate 6-O-sulfotransferase 2)
- LRRN1 (leucine rich repeat neuronal 1)
- MYL4 (myosin light chain 4)
- MYL11 (myosin light chain 11)
- ACTN2 (actinin alpha 2)
- NES (nestin)
- C1orf105 (chromosome 1 open reading frame 105)
- NEXN (nexilin F-actin binding protein)
- FNDC5 (fibronectin type III domain containing 5)
- DES (desmin)
